Organism: Homo sapiens
Source: ChEA3 tissue library, colon
Content: genes co-expressed with the factor in samples of this tissue

Co-expressed genes (300):
GABRQ, MAGEB2, DIRAS1, ARL14EPL, LMX1B, ABHD10, B4GALNT1, M1AP, LHX2, GTSF1, TNNT1, HOXC9, RNF182, CSAG3, GFY, ANKRD19P, PWWP3B, NALF2, RP11-451F20.1, NKX6-1, UNC13A, SLC27A6, GSTM3P1, CHD5, SYT3,
PAX2, SULT4A1, GBX1, HBE1, RASGEF1A, MAGEA2, FRMD5, HCN4, SLC10A4, RP11-21I4.3, OTX1, AKAP12, ISYNA1, MEIOSIN, PLAC8L1, TUBB4A, KHDC1L, MAPT, PDP1, FBXL16, POLR3G, PRAME, SIX4, NKX1-2, PARP2,
TAFA3, IRX4, GABRD, CYP24A1, SLC35F3, LHX5, CILP2, CPNE7, MAGEA3, DKK1, ELFN2, UBE2O, AP3S1, KCNH3, SRP68, KCNQ2, FSD1, CSAG2, NKX2-8, KDM4D, PNPLA5, PPP1R1C, DNMT1, RP1-27O5.3, TMEM221,
MYH15, FASN, TNNI3, PRRT4, OR51B4, TEX36, RBP7, RBMXL2, HMSD, PPP2R2C, HS6ST2, KCNK13, RP11-281P11.1, AMZ2, EXOSC9, CBX1, TAF9P3, ERRFI1, PRR23D1, RANP4, AC008268.2, ANKRD11, TLX3, RP11-11A9.1, C1QL4,
TLCD5, CRLF1, RAC3, POMGNT2, GPAT2, CCDC137, BRSK1, DCBLD2, CACNA1B, PTH2, NT5C3B, KHSRPP1, GOLGA8K, DMKN, MKI67, ZIC2, CIBAR1, PRR23D2, STIP1, UTP4, POP1, GCSH, CCNE1, HEATR6, DDX46,
NLRP2, EME1, TYMS, BCORL1, CGB2, RTN4RL2, ONECUT3, GNB3, ANKRD40, POLR3D, ARHGEF19, GABRG2, MCIDAS, TUBG1, ALDH1A3, CDH22, SHISA8, LINGO1, SLC6A17, RP11-381E24.1, TSPAN5, RGS20, DNAAF3, CTD-2318O12.1, PRMT5,
SPINDOC, LAPTM4B, CTB-60B18.23, DDX42, CGB7, PABIR2, AC026954.6, ADGRL1, FAAHP1, HS3ST1, MRPS23, NME1, TP73, CST6, MTHFD1L, PPRC1, MCMBP, SLC22A31, ATP4A, RTBDN, CDT1, IGF2BP3, BOP1, ICAM5, NUP188,
NLGN2, ACTR5, FBXO41, WNT16, RECQL4, KPNB1, ASIC1, TMEM151A, SLC4A3, LARGE2, C2CD4C, DPF1, CCT8, PRPF8, ARHGAP29, GRIN2D, CFAP46, DHX30, CPA4, XAB2, RP11-168A11.4, MACROH2A2, HSP90AB1, SOX12, CDR2L,
DNMT3B, ZNF385B, RPA1, NOC2L, LYAR, SF3B2, RAB38, POLR2A, ESPL1, ALYREF, SYTL3, CSF2RBP1, RP11-365F18.6, GAREM2, MPP2, TMEM59L, SH2D5, DBN1, VARS1, SNAPC4, AC013410.2, RUMY3, CDCA5, TWNK, KLHL17,
ANKRD13B, PDCD11, ARHGAP39, KLC2, FAM234B, CACNA2D2, XRCC6, RPL18AP7, KIF18B, HGS, TICRR, RP11-551L14.7, TIMELESS, UTP18, CBX2, E2F3, SNRNP200, NTF4, NCAPG, FANCA, LRIT3, WASF1, CHAF1A, MTNAP1, SHCBP1,
C18orf54, CDC6, KHSRP, AP1S3, CD46P1, NEIL2, FOXK2, RUVBL1, GTPBP3, KISS1R, SSRP1, AADAT, KREMEN2, NAT10, FOXO1B, RP1-85D24.1, TECTA, ATG12, UHRF1, GTPBP4, KLK8, GTF3C1, PABPC1, CTD-2287O16.3, IPO9,
AOC2, HNRNPD, ASPNAT, PRMT1, USP39, AACSP1, CTU2, TAF1A, DOCK3, EEF1A2, FOXC1, PUF60, INCENP, CLSPN, KIFC1, TUBGCP3, TCOF1, FOSL1, CPLX1, RAD23B, BTRC, PKN3, TRIM28, LPAR3, TIAM1

Transcription factor: SHOX2 (SHOX homeobox 2)
